Life stage: 457 min post first-cleavage Ce
Species: Caenorhabditis elegans
Database: WormBase development annotations
Description: The time period encompassing the 457th minute post first cleavage at 20 Centigrade with respect to Sulston's lineage tree.
Identifier: WBls:0000568
Parent terms: is a occurrent; is a C. elegans life stage occurring during 1.5-fold embryo; part of 1.5-fold embryo Ce

Genes expressed at this stage: WBPaper00040986 (56):
- alr-1 (Homeobox ARX homolog alr-1)
- ama-1 (DNA-directed RNA polymerase II subunit RPB1)
- attf-4 (AT hook-containing protein attf-4)
- C25D7.10 (TPT domain-containing protein)
- C50F7.5 (Basic proline-rich protein)
- cdc-5L (Cell division cycle 5-like protein)
- ceh-16 (Homeobox protein engrailed-like ceh-16)
- ceh-21 (Homeobox protein ceh-21)
- ceh-41 (Homeobox domain-containing protein)
- ceh-43 (Homeobox domain-containing protein;Homeobox protein ceh-43)
- ceh-6 (Homeobox protein ceh-6)
- cep-1 (Transcription factor cep-1)
- cnd-1 (Neurogenic differentiation factor 1)
- dhhc-10 (Palmitoyltransferase)
- die-1 (C2H2-type domain-containing protein)
- dsl-1 (Delta-like protein dsl-1)
- egl-27 (Egg-laying defective protein 27;GATA-type domain-containing protein)
- egl-5 (Homeobox protein egl-5)
- elt-1 (GATA-type domain-containing protein;Transcription factor elt-1)
- elt-6 (Transcription factor elt-6)
- eor-1 (C2H2-type domain-containing protein;Zinc finger protein)
- F21D5.9 (C2H2-type domain-containing protein)
- fkh-4 (Forkhead box protein fkh-4)
- gadr-1 (pseudo)
- ges-1 (Gut esterase 1)
- glp-1 (glp-1/Notch intracellular domain)
- lin-26 (Transcription factor lin-26)
- lin-39 (Homeobox protein lin-39)
- lsy-27 (Zinc finger protein lsy-27)
- mab-5 (Homeobox protein mab-5)
- madf-10 (MADF domain-containing protein)
- mnm-2 (Zinc finger protein mnm-2)
- moe-3 (CCCH-type zinc finger protein moe-3)
- myrf-2 (Myelin regulatory factor homolog 2, N-terminal)
- nfyb-1 (Nuclear transcription factor Y subunit nfyb-1)
- nhr-171 (Nuclear receptor domain-containing protein)
- nhr-23 (Nuclear hormone receptor family member nhr-23)
- nhr-25 (Nuclear hormone receptor family member nhr-25)
- nhr-49 (NR LBD domain-containing protein;Nuclear hormone receptor family member nhr-49)
- nhr-68 (NR LBD domain-containing protein;Nuclear hormone receptor family member nhr-68)
- nhr-69 (Nuclear hormone receptor family member nhr-69)
- pal-1 (Homeobox protein pal-1)
- pgp-3 (Multidrug resistance protein pgp-3)
- pha-4 (Defective pharyngeal development protein 4)
- R144.3 (C2H2-type domain-containing protein)
- rad-54.L2 (Helicase ARIP4;Helicase ATP-binding domain-containing protein)
- rbm-26 (C3H1-type domain-containing protein;RRM domain-containing protein)
- saeg-2 (Suppressor of activated egl-4 protein 2)
- sdz-28 (BTB domain-containing protein)
- sup-37 (C2H2-type domain-containing protein)
- swsn-7 (ARID domain-containing protein;SWI/SNF chromatin remodeling complex subunit swsn-7)
- tbx-8 (T-box transcription factor tbx-8)
- tps-2 (Alpha,alpha-trehalose-phosphate synthase;Trehalose-6-phosphate phosphatase C-terminal domain-containing protein)
- ttx-3 (LIM/homeobox protein ttx-3)
- unc-130 (Forkhead box protein unc-130)
- zip-8 (bZIP transcription factor 8)
